Organism: Xenopus tropicalis
Source: Gene Ontology annotations
Aspect: biological process
Evidence codes: ISS sequence or structural similarity

Genes annotated directly (1):
- bmpr1b (bone morphogenetic protein receptor type 1B): acts upstream of or within, ISS

GO term: negative regulation of chondrocyte proliferation
Any process that stops, prevents, or reduces the frequency, rate or extent of the multiplication or reproduction of chondrocytes by cell division, resulting in the expansion of their population. A chondrocyte is a polymorphic cell that forms cartilage.
Identifier: GO:1902731
Synonyms: down regulation of cartilage cell proliferation; down regulation of chondrocyte cell proliferation; down regulation of chondrocyte proliferation; down-regulation of cartilage cell proliferation; down-regulation of chondrocyte cell proliferation; down-regulation of chondrocyte proliferation
Parent terms: is a negative regulation of cell population proliferation
Regulates: negatively regulates chondrocyte proliferation
